Organism: Homo sapiens
Source: Gene Ontology annotations
Aspect: biological process
Evidence codes: IMP mutant phenotype

Genes annotated directly (1):
- TARDBP (TAR DNA binding protein): involved in, IMP PMID:18305152

GO term: nuclear inner membrane organization
A process that is carried out at the cellular level which results in the assembly, arrangement of constituent parts, or disassembly of the nuclear inner membrane.
Identifier: GO:0071765
Synonyms: nuclear inner membrane organisation
Parent terms: is a nuclear membrane organization
